Relations of Homo sapiens MANEA in MSigDB transcription factor motif sets, through Pathway Commons

MANEA has its expression controlled by FOXO4; HNF4A; LEF1; RFX1.